Organism: Arabidopsis thaliana
Source: Gene Ontology annotations
Aspect: biological process
Evidence codes: IBA biological aspect of ancestor; IDA direct assay; IMP mutant phenotype

Genes annotated directly (7):
- ATM (Serine/Threonine-kinase ATM-like protein): acts upstream of or within, IMP PMID:24795278
- FANCM (DEAD/DEAH box RNA helicase family protein): involved in, IBA
- RAD5 (DNA/RNA helicase protein): acts upstream of or within, IDA PMID:20971895
- RAD51 (RAS associated with diabetes protein 51): acts upstream of or within, IDA PMID:22860689
- RAD51C (RAS associated with diabetes protein 51C): acts upstream of or within, IDA PMID:22860689
- RAD54 (DNA repair/recombination protein): acts upstream of or within, IDA PMID:22860689 | involved in, IMP PMID:22860689; IBA
- XRCC3 (homolog of X-ray repair cross complementing 3 (XRCC3)): acts upstream of or within, IDA PMID:22860689 | involved in, IBA

Further genes annotated to more specific terms (1):
- DMC1 (DNA repair (Rad51) family protein)

GO term: double-strand break repair via synthesis-dependent strand annealing
SDSA is a major mechanism of double-strand break repair in mitosis which allows for the error-free repair of a double-strand break without the exchange of adjacent sequences. The broken DNA searches for and base pairs with a homologous region in an intact chromosome. DNA synthesis initiates from the 3' end of the invading DNA strand, using the intact chromosome as the template. Newly synthesized DNA is then displaced from the template and anneal with its complement on the other side of the double-strand break.
Identifier: GO:0045003
Parent terms: is a double-strand break repair via homologous recombination
Child terms with annotated genes: DNA recombinase assembly (3)
